Gene list: digestive system process
Species: Danio rerio
Database: FishEnrichr library Phenotype GeneRIF Predicted zscore
Set type: genes predicted for the term from their co-expression with genes already linked to it

Genes (80):
ackr3b, actl6a, ajuba, amotl2a, barx1, bhlhe22, boc, ca8, cdh2, cdon, cldn5a, cnbpb, cnn2, col18a1a, col4a5, cxcl12b, dcaf7, dlc, dlx1a, dlx2a, dlx5a, elovl4b, epha4a, ephb4b, ewsr1a,
fgf3, fzd2, fzd7a, fzd7b, fzd9b, gbx2, gpc4, hapln1a, hars, hes1, hey1, hmx1, hoxb8a, hoxd4a, id1, isl1a, isl2a, jam3b, lbx2, lfng, mdka, meis1b, meis3, met, myh10,
myo1b, nkx6-1, nog1, nr2f1a, nr2f2, pax2a, pax6b, pax9, pcdh18b, pes1, plod1a, rab11a, rtn4a, s1pr1, sae1, sdc2, selenoh, serpinh1b, shox, six3b, smad1, smo, tfap2a, vsx1, vsx2,
wls, wnt11, yap1, ybx1, znf503
